# secondary metabolite biosynthetic process

Organism: Homo sapiens
Source: Harmonizome dataset GO Biological Process Annotations 2015
Set type: biological process

The chemical reactions and pathways resulting in the formation of secondary metabolites, the compounds that are not necessarily required for growth and maintenance of cells, and are often unique to a taxon. (Gene Ontology, GO_0044550)

Genes (17):
- DDT (D-dopachrome tautomerase)
- CTNS (cystinosin, lysosomal cystine transporter)
- ASIP (agouti signaling protein)
- MYO5A (myosin VA)
- MC1R (melanocortin 1 receptor)
- COQ6 (coenzyme Q6, monooxygenase)
- DCT (dopachrome tautomerase)
- KMO (kynurenine 3-monooxygenase)
- TYRP1 (tyrosinase related protein 1)
- OCA2 (OCA2 melanosomal transmembrane protein)
- PMEL (premelanosome protein)
- TRPC1 (transient receptor potential cation channel subfamily C member 1)
- CITED1 (Cbp/p300 interacting transactivator with ED-rich tail 1)
- BDH2 (3-hydroxybutyrate dehydrogenase 2)
- SLC45A2 (solute carrier family 45 member 2)
- TYR (tyrosinase)
- CYP1A2 (cytochrome P450 family 1 subfamily A member 2)

Link: http://amigo.geneontology.org/amigo/term/GO:0044550
